flaccid
Caenorhabditis elegans, WormBase phenotype annotations

A semi-paralysed body phenotype in which muscle tone is lost and the animal fails to actively control its body shape (Wormatlas).

Identifier: WBPhenotype:0000349
Parent terms: is a body posture variant

Genes whose perturbation gives this phenotype (16):
- egl-19 (Voltage-dependent L-type calcium channel subunit alpha): (allele) WBPaper00000635; (allele) WB:WBVar02144904
- egl-2 (Potassium voltage-gated channel protein eag): (allele) WB:WBVar00089679
- egl-30 (Guanine nucleotide-binding protein subunit alpha): (allele) WB:WBVar00089674
- egl-36 (Potassium voltage-gated channel protein egl-36): (allele) WB:WBVar00089711
- exp-2 (BTB domain-containing protein): (allele) WBPaper00003840; (allele) WB:WBVar00242463
- smn-1 (Tudor domain-containing protein): (RNAi) WBPaper00003775
- sup-9 (Two pore potassium channel protein sup-9): (allele) WB:WBVar00090210
- unc-103 (Cyclic nucleotide-binding domain-containing protein;Potassium voltage-gated channel unc-103): (allele) WB:WBVar00144136
- unc-15 (Paramyosin): (allele) WB:WBVar00142948; (allele) WB:WBVar00143837
- unc-26 (Synaptojanin): (allele) WB:WBVar00143035
- unc-31 (Calcium-dependent secretion activator): (allele) WBPaper00000635
- unc-45 (UNC-45/Cro1/She4 central domain-containing protein): (allele) WB:WBVar00143087
- unc-52 (Basement membrane proteoglycan;Basement membrane-specific heparan sulfate proteoglycan core protein;Ig-like domain-containing protein): (allele) WB:WBVar00143214; (allele) WB:WBVar00143389; (allele) WB:WBVar00143671; 3 more
- unc-54 (Myosin-4): (allele) WB:WBVar00143024; (RNAi) WBPaper00001470
- unc-60 (Actin-depolymerizing factor 2): (allele) WB:WBVar00143397; (allele) WB:WBVar00143431; (allele) WB:WBVar00143571
- unc-87 (Protein unc-87): (allele) WB:WBVar00143839
